Organism: Homo sapiens
Source: miEAA, miRPathDB GO Biological process mature

microRNAs (14):
hsa-miR-130a-3p, hsa-miR-140-5p, hsa-miR-184, hsa-miR-192-5p, hsa-miR-196b-5p, hsa-miR-199a-5p, hsa-miR-200b-3p, hsa-miR-200c-3p, hsa-miR-203a-3p, hsa-miR-215-5p, hsa-miR-296-5p, hsa-miR-29a-3p, hsa-miR-29b-3p, hsa-miR-574-3p

microRNA set: regulation of cell division
